ELF5 (E74 like ETS transcription factor 5)
Homo sapiens, ChEA3 tissue library, cervix

Content: genes co-expressed with the factor in samples of this tissue

Co-expressed genes (300):
SHH, LY6G5C, PDE4C, GRM4, MYL10, AMD1P4, WDR93, PLA2G4C, GUSBP5, GTF2IRD2P1, ZFR2, SPACA9, MAP4K1, SLIRP-OT1, GFRAL, RP4-673D20.3, BHMT, DRC3, ATP1A4, C6orf141, TRIM69, KCNG4, PANO1, GATA3, SLC30A8,
CCDC24, CRCP, RP11-231P20.6, RP11-648O15.1, AS3MT, TSPAN19, E2F3P2, ZNF439, AC008132.13, IFT22, TAF8, AC000089.3, ZNF101, ZNF99, RSPH3, CFAP107, SV2B, DZANK1, CEP112, ZNF677, RP11-586D19.1, MRPL48, CELP, PNLIPRP1, TRAPPC4,
GDF5-AS1, AGXT, C2, BDKRB1, MYO18A, TLR7, CRIPTO, ZNF432, IQCN, RP11-34P1.1, GABPB2, C12orf43, COX18, MYOG, SNX29P2, POLN, TBC1D27P, KCNA7, TMEM216, PAK3, AC104306.1, TCF23, RP3-499B10.3, SLFN12L, GFI1B,
C8orf34, HERC2P5, TBXA2R, LRRC37A5P, PPP1R14BP2, AIRIM, NOTO, KNG1, ZNF461, HERC2P8, UGT2A1, TLR10, RP11-302B13.1, SLC13A3, RP5-1000K24.2, EXD1, CA5A, SSTR2, FAM197Y2, OR7E21P, AC068044.1, SNX18P14, CH17-125A10.1, ZIC4, RAC1P4,
BCAS1, MCHR2, MYH4, AC126365.1, SPTSSB, CCDC60, KRTAP5-4, KRT8P24, RBMXP2, RP11-417N10.5, MYH13, RP1-140J1.4, KRT18P51, FREM2, HNRNPABP1, FBXO40, CTD-2349B8.1, ATP12A, PIWIL2, SLC39A5, HAVCR1, RP11-262D11.2, VSIG1, RP11-153M7.3, ZNF835,
LGALS14, HNRNPA1P43, RP13-198D9.4, PPIAP13, SLC19A3, SNX18P12, LRTOMT, NOXO1, NBEAP1, ATP6V0D2, GLYATL2, SUCLG2P4, OPA3, GP2, LRRC43, RASL10A, ABCC13, RP11-805F19.4, PRORY, GOLGA2P9, WFDC11, CLCN3P1, PRND, ILDR1, RP11-229P13.2,
NPM1P27, RAB36, TEKT3, P2RX2, TBC1D22A, ZFP2, SYT5, RGS11, NRROS, DSCAM, ZNF90P3, RAMP3, DTWD2, PREX2, AC138517.6, CYB5D2, DMGDH, FAM180A, CCDC144NL, C4orf36, UBTFL9, AC092933.4, ZNF726, PCDHGA8, ZNF875,
GFRA1, CTD-2192J16.17, CCDC150, AC098614.2, COL28A1, RP11-542C16.2, CPAMD8, CA6, TTLL10, CYCSP35, SUN3, SMIM19, TUBA5P, ZNF567, TULP2, DEPDC4, CATSPER2, EEF1A1P5, INSL3, SKA2P1, ZNF487, EPHA10, HMGB1P1, NIBAN3, NRL,
PCP4, AC009967.3, RPL12P42, APPBP2, CTC-429P9.4, RPS11P6, RPGRIP1, TARS3, GPR4, RP11-2I17.1, RP11-820K3.3, RP11-756P10.3, RP11-43P5.1, GNRHR2, CFAP97D1, PPM1D, RP11-457M11.6, DYNC2LI1, LLNLF-173C4.1, CCL5, PMCHL2, ASB8, AC004076.7, HMGB1P39, FSD1,
PDE1B, OLA1P2, IL40, TRIM61, RP11-553P9.1, MBD5, LAMB4, KANK3, CRX, WNT3, ABHD1, MTND1P10, SYP, ZBTB8B, ZNF829, CLEC1A, LRRTM4, PTPN7, CLN8, RABEPK, AP006285.1, AP006285.2, AL354828.2, RELN, KRT8P11,
KRT8P18, COL9A1, AC074019.2, ZNF233, TMC1, BCAS4, DNM1P46, SLC27A5, FBXL18, LRMDA, SP140L, PPP1R13B, DCC, TAPBPL, SAR1B, FHIT, RP11-74M13.4, RP11-58E21.1, DCUN1D3, ZNF250, SYTL2, C2orf92, ZNF264, SLC44A4, DMC1,
SLC12A8, ASPA, CCL16, PPM1K, MTFMT, SMIM22, FANCD2OS, CDC5L, RPH3A, ZNF253, BCAS3, AC024592.12, NOTCH4, ZNF440, DEMA1, AC145141.1, KHDC1, ZNF20, SHANK2, NKAP, KCNJ6, ORAI2, GREB1, PCDHA5, AKAP5
